Gene list: Pyrocatechol
Species: Homo sapiens
Database: Harmonizome dataset HMDB Metabolites of Enzymes
Link: http://www.hmdb.ca/metabolites/HMDB00957
Set type: metabolite
Association: protein-metabolite associations by manual literature curation
Measurement: association by literature curation

Genes (8):
AKR1C1, AKR1C2, AKR1C3, AKR1C4, COMT, DHDH, LRTOMT, SULT1A3
